microRNA set: GAGAACU
Species: Gallus gallus
Database: miEAA, miRBase Seed family mature

microRNAs (3):
- gga-miR-146a-5p
- gga-miR-146b-5p
- gga-miR-146c-5p
